# LINC00477

Organism: Homo sapiens
Source: Enrichr library lncHUB lncRNA Co-Expression
Set type: genes whose expression correlates most with the named gene across public RNA-seq samples
Resource: https://amp.pharm.mssm.edu/lnchub/

Genes (99):
- MMRN1 (multimerin 1)
- CCDC62 (coiled-coil domain containing 62)
- TEX52 (testis expressed 52)
- TIFAB (TIFA inhibitor)
- C20orf173 (chromosome 20 open reading frame 173)
- PLA2G2C (phospholipase A2 group IIC)
- GOLGA8M (golgin A8 family member M)
- PPP1R27 (protein phosphatase 1 regulatory subunit 27)
- TAS2R60 (taste 2 receptor member 60)
- ARL5C (ARF like GTPase 5C)
- NMUR1 (neuromedin U receptor 1)
- SLC22A15 (solute carrier family 22 member 15)
- CD37 (CD37 molecule)
- CD300LB (CD300 molecule like family member b)
- LAIR1 (leukocyte associated immunoglobulin like receptor 1)
- GOLGA8O (golgin A8 family member O)
- CD180 (CD180 molecule)
- GFI1 (growth factor independent 1 transcriptional repressor)
- EAF2 (ELL associated factor 2)
- PARP8 (poly(ADP-ribose) polymerase family member 8)
- MS4A3 (membrane spanning 4-domains A3)
- NLRP3 (NLR family pyrin domain containing 3)
- GOLGA8S (golgin A8 family member S)
- AZU1 (azurocidin 1)
- PPP5D1P (PPP5 tetratricopeptide repeat domain containing 1, pseudogene)
- SERPINB8 (serpin family B member 8)
- KCNE5 (potassium voltage-gated channel subfamily E regulatory subunit 5)
- PARVG (parvin gamma)
- GOLGA8N (golgin A8 family member N)
- ANKRD18B (ankyrin repeat domain 18B)
- HAUS3 (HAUS augmin like complex subunit 3)
- FUT7 (fucosyltransferase 7)
- LYL1 (LYL1 basic helix-loop-helix family member)
- PEAK3 (PEAK family member 3)
- SMIM8 (small integral membrane protein 8)
- CCDC182 (coiled-coil domain containing 182)
- DCANP1 (dendritic cell associated nuclear protein 1)
- ATXN3 (ataxin 3)
- TAS2R41 (taste 2 receptor member 41)
- ANKRD36 (ankyrin repeat domain 36)
- RAB44 (RAB44, member RAS oncogene family)
- EMB (embigin)
- GOLGA8T (golgin A8 family member T)
- DEPDC5 (DEP domain containing 5, GATOR1 subcomplex subunit)
- GOLGA6L7 (golgin A6 family like 7)
- GOLGA8Q (golgin A8 family member Q)
- IRF8 (interferon regulatory factor 8)
- DCLRE1C (DNA cross-link repair 1C)
- ZC3H12D (zinc finger CCCH-type containing 12D)
- RSKR (ribosomal protein S6 kinase related)
- FAM186B (family with sequence similarity 186 member B)
- ADGRF3 (adhesion G protein-coupled receptor F3)
- TASL (TLR adaptor interacting with endolysosomal SLC15A4)
- C6orf163 (chromosome 6 open reading frame 163)
- SAGE1 (sarcoma antigen 1)
- BTBD18 (BTB domain containing 18)
- SRGN (serglycin)
- ZNF878 (zinc finger protein 878)
- PIWIL4 (piwi like RNA-mediated gene silencing 4)
- BAZ1A (bromodomain adjacent to zinc finger domain 1A)
- LYST (lysosomal trafficking regulator)
- HEATR9 (HEAT repeat containing 9)
- CCL23 (C-C motif chemokine ligand 23)
- RASGRP2 (RAS guanyl releasing protein 2)
- CLEC1B (C-type lectin domain family 1 member B)
- GOLGA8H (golgin A8 family member H)
- GOLGA8J (golgin A8 family member J)
- NXF3 (nuclear RNA export factor 3)
- MYO1F (myosin IF)
- CLEC11A (C-type lectin domain containing 11A)
- ZNF700 (zinc finger protein 700)
- AK2 (adenylate kinase 2)
- RNASE2 (ribonuclease A family member 2)
- ADAT2 (adenosine deaminase tRNA specific 2)
- NUTM2G (NUT family member 2G)
- BTK (Bruton tyrosine kinase)
- CACNA2D4 (calcium voltage-gated channel auxiliary subunit alpha2delta 4)
- WDFY2 (WD repeat and FYVE domain containing 2)
- LINC02218 (long independently transcribed non-coding RNA 2218)
- NRG4 (neuregulin 4)
- CLECL1 (C-type lectin like 1)
- RNASE3 (ribonuclease A family member 3)
- CCDC144NL (CCDC144A N-terminal like (pseudogene))
- BAZ2B (bromodomain adjacent to zinc finger domain 2B)
- MS4A4E (membrane spanning 4-domains A4E)
- DRC8 (dynein regulatory complex subunit 8)
- ANKRD36B (ankyrin repeat domain 36B)
- RFX8 (regulatory factor X8)
- ARRDC5 (arrestin domain containing 5)
- WDR49 (WD repeat domain 49)
- DACH1 (dachshund family transcription factor 1)
- GOLGA8K (golgin A8 family member K)
- SLC26A8 (solute carrier family 26 member 8)
- CLEC20A (C-type lectin domain containing 20A)
- SHISAL2A (shisa like 2A)
- GOLGA8R (golgin A8 family member R)
- DNHD1 (dynein heavy chain domain 1)
- PDE7A (phosphodiesterase 7A)
- CLTCL1 (clathrin heavy chain like 1)
